Organism: Homo sapiens
Source: miEAA, miRTarBase mature

microRNAs (33):
- hsa-miR-1205
- hsa-miR-1249-5p
- hsa-miR-149-3p
- hsa-miR-149-5p
- hsa-miR-181a-5p
- hsa-miR-205-3p
- hsa-miR-224-5p
- hsa-miR-3150a-3p
- hsa-miR-3175
- hsa-miR-339-5p
- hsa-miR-3613-3p
- hsa-miR-3665
- hsa-miR-377-3p
- hsa-miR-3942-3p
- hsa-miR-423-5p
- hsa-miR-4310
- hsa-miR-4494
- hsa-miR-4510
- hsa-miR-4728-5p
- hsa-miR-491-5p
- hsa-miR-499b-5p
- hsa-miR-6127
- hsa-miR-6129
- hsa-miR-6130
- hsa-miR-6133
- hsa-miR-657
- hsa-miR-6763-5p
- hsa-miR-6785-5p
- hsa-miR-6797-5p
- hsa-miR-6825-5p
- hsa-miR-6883-5p
- hsa-miR-7157-5p
- hsa-miR-92a-2-5p

microRNA set: KCTD2
